microRNA set: ACUAGAU
Species: Sus scrofa
Database: miEAA, miRBase Seed family mature

microRNAs (1):
ssc-miR-28-3p
